oral mucosa leukoplakia
Caenorhabditis elegans, Alliance of Genome Resources disease annotations

A mouth disease that is characterized by a white patch or plaque that develops in the oral cavity and is strongly associated with smoking.

Identifier: DOID:9655
Synonyms: Keratosis, Oral; mouth mucous membrane leukoplakia; Oral Leukokeratoses; Oral Leukokeratosis; Oral Leukoplakia; Oral Leukoplakias
Parent terms: is a mouth disease; is a Leukoplakia; is a Mouth Neoplasms
Evidence codes: IEA electronic annotation

Associated genes (24):
- his-68 (Histone H2A): marker via orthology, IEA based on H2AX (Hsa)
- his-65 (Histone H2A): marker via orthology, IEA based on H2AX (Hsa)
- his-3 (Histone H2A): marker via orthology, IEA based on H2AX (Hsa)
- his-35 (Histone H2A): marker via orthology, IEA based on H2AX (Hsa)
- his-57 (Histone H2A): marker via orthology, IEA based on H2AX (Hsa)
- his-61 (Histone H2A): marker via orthology, IEA based on H2AX (Hsa)
- atm-1 (Serine/threonine-protein kinase ATM): marker via orthology, IEA based on ATM (Hsa)
- ced-9 (Apoptosis regulator ced-9): marker via orthology, IEA based on Bcl2 (Rno)
- his-21 (Histone H2A): marker via orthology, IEA based on H2AX (Hsa)
- his-53 (Histone H2A): marker via orthology, IEA based on H2AX (Hsa)
- his-30 (Histone H2A): marker via orthology, IEA based on H2AX (Hsa)
- his-19 (Histone H2A): marker via orthology, IEA based on H2AX (Hsa)
- his-7 (Histone H2A): marker via orthology, IEA based on H2AX (Hsa)
- his-33 (Histone H2A): marker via orthology, IEA based on H2AX (Hsa)
- cki-2 (Cyclin-dependent kinase inhibitor domain-containing protein): marker via orthology, IEA based on CDKN1A (Hsa) | implicated via orthology, IEA based on CDKN1A (Hsa)
- snai-1 (C2H2-type domain-containing protein): marker via orthology, IEA based on SNAI1 (Hsa)
- xpd-1 (General transcription and DNA repair factor IIH helicase subunit XPD): implicated via orthology, IEA based on ERCC2 (Hsa)
- gst-10 (Glutathione S-transferase P 10;glutathione transferase): implicated via orthology, IEA based on GSTM1 (Hsa)
- his-47 (Histone H2A): marker via orthology, IEA based on H2AX (Hsa)
- his-16 (Histone H2A): marker via orthology, IEA based on H2AX (Hsa)
- his-51 (Histone H2A): marker via orthology, IEA based on H2AX (Hsa)
- his-12 (Histone H2A): marker via orthology, IEA based on H2AX (Hsa)
- his-43 (Histone H2A): marker via orthology, IEA based on H2AX (Hsa)
- gst-23 (Glutathione S-transferase): implicated via orthology, IEA based on GSTM1 (Hsa)
